# Leukoencephalitis, Acute Hemorrhagic

Organism: Homo sapiens
Source: Harmonizome dataset DisGeNET Gene-Disease Associations
Set type: disease
Association: gene-disease associations curated from genetic association studies
Measurement: genetic association by data aggregation from genome-wide association and other genetic association studies

Genes (9):
- ACY1 (aminoacylase 1)
- CFI (complement factor I)
- IL1A (interleukin 1 alpha)
- IL1B (interleukin 1 beta)
- NT5C2 (5'-nucleotidase, cytosolic II)
- RANBP2 (RAN binding protein 2)
- RASL12 (RAS like family 12)
- SOCS2 (suppressor of cytokine signaling 2)
- TNF (tumor necrosis factor)

Link: https://www.disgenet.org/browser/0/1/0/C0014077
